Organism: Homo sapiens
Source: miEAA, miRTarBase mature

microRNAs (1):
- hsa-miR-335-5p

microRNA set: ZNF341
